PTP4A2
Homo sapiens, miEAA, NPInter precursor

microRNAs (6):
hsa-mir-1296 hsa-mir-206 hsa-mir-24-1 hsa-mir-320a hsa-mir-421 hsa-mir-6807
